increased serotonin level
Rattus norvegicus, Rat Genome Database, Mammalian Phenotype annotations

increase in the amount of biochemical messenger and regulator, found in the CNS, gastrointestinal tract, and produced by platelets that mediates neurotransmission, gastrointestinal motility, hemostasis, and cardiovascular integrity

Identifier: MP:0010069
Synonyms: increased 5-HT level; increased 5-hydroxytryptamine level; increased enteramine level; increased hydroxytryptamine level
Parent terms: is a abnormal serotonin level; is a increased hormone level

Genes whose perturbation gives this phenotype (2):
- Pink1 (PTEN induced kinase 1): PMID:24969022
- Park7 (Parkinsonism associated deglycase): PMID:24969022
